ZNF549 (zinc finger protein 549)
Homo sapiens, ChEA3 tissue library, skin

Content: genes co-expressed with the factor in samples of this tissue

Co-expressed genes (300):
NIBAN3, ZNF382, RP11-286N22.8, HYPK, ACBD7, A1BG, ZNF587, CTCFL, RP11-307A17.2, SCAND2P, RP11-169L17.3, ZNF8, C5AR2, HCAR1, ZNF766, FAM227A, GALR1, RP11-586D19.1, FRRS1L, PDE4C, OLA1P3, CTD-2554C21.2, SLC27A5, KCNA7, ZNF814,
F2RL3, SLC35E3, AP4S1, C12orf76, VMP1, SERPINA10, KCNB1, ZBTB8B, ACOT11, WHAMMP3, FCAR, ZNF556, ZNF844, RP11-454F8.2, HINFP, RP11-153I24.5, ETF1P2, TMEM192, TSLIG3C, FAM47E, ZNF674, SSTR2, C4BPB, CA5A, RPS6KL1,
EFCAB12, NCMAP, LA16C-431H6.6, C15orf40, ZNF7, ALG11, ZNF788P, AC156455.2, MCF2L2, RP11-252A24.2, SCIMP, SPIB, PDZD7, STAG3L2, ABHD1, ZNF557, SAG, TCF23, ZNF383, ORC6, TMEM266, SEPTIN7P2, STAG3L3, CDKL5, SLC28A2,
SLC14A2, YWHAQP5, SCN3B, TOGARAM2, SPACA6, ZNF793, NRDE2, ZNF506, ZNF713, PKD1L2, ZNF169, MEFV, AFG2A, IYD, AP006285.1, AP006285.2, KIR3DX1, RP5-1000K24.2, MBD5, NPFFR1, DACT3, KLB, KIAA2012, NUCLEOLINP1, SFXN2,
L2HGDH, KIF6, P2RX5-TAX1BP3, DRC8, CACNG8, PEX26, ADGRG2, PDCD6IPP2, FBXO24, ATP1A4, CCDC90B, MTO1, GYG2P1, AC016712.1, C8orf34, GATAD1, CTD-2311M21.2, ZNF154, OPRD1, RP11-44D5.1, EML6, CYP3A43, TRIM73, ZNF774, NUGGC,
CAPS, CTD-2521M24.4, ZNF891, HAMP, LRRC57, ZNF562, LRCH3, HERC2P8, ZNF785, CFAP92, PROSER3, SRGAP1, RILPL1, HERC2P5, SYT5, ART3, L3MBTL1, GPR82, ANKLE1, ZNF445, ORAI2, AC008072.1, SLC4A8, ZCCHC8, METTL21A,
LY9, GSTT4, DAND5, WHAMMP2, NUDCD2, GOSR1, IAPP, AC009967.3, TRIM52, MRPS17P1, RP11-58E21.1, RDH16, RP11-9J18.1, SIGLEC8, DFFB, PPP5D1P, SLC2A5, CHST6, RRN3P1, AL354828.1, SLC13A5, METTL2B, MORN3, SMAD2, AC110926.4,
KCNK3, BCL2L15, WDR17, SLC26A8, CATSPERG, MPLKIP, CFAP97D1, ZNF417, CCDC30, RASGRP3, CATSPERB, PRR3, RP11-153M7.3, SVOP, RP11-229P13.2, HSD17B2, KCTD19, PTCHD1, PCDHA4, PDE6A, NPAP1, ZNF789, PCDHA9, EYS, ADAM3A,
CHST12, RP11-646I6.3, ADGRD2, ZNF835, XKR9, ANXA13, USP8, AC063976.7, POLN, GADL1, CDC20B, PSPN, CFAP74, IL12RB1, C12orf60, ZNF385C, ZNF765, CASP16P, TYW5, HMGB1P39, TAF8, USHBP1, MSH5, OTUD6A, INPP5B,
MYT1L, CEACAM22P, C2orf81, CRX, TPTE2P2, ZNF141, LLPH, TMEM106A, MDS2, ACOXL, AP3B2, GRIK2, MED28, KLRD1, STMND1, C2orf92, SLC36A3, HELB, PTGES3L, RP11-2I17.1, DHODH, LAIR1, TMPRSS11BNL, RHEX, SLC25A16,
GP2, SMYD4, GOLGA6L22, RANBP17, KLHL6, MDM4, NRIP2, TERB1, SLC11A1, AGO3, LILRA2, PIK3C3, ASB18, WDR31, VWA5B1, ZNF20, NLRP12, RP11-644F5.10, LRTOMT, SSBP2, THAP6, LRRD1, CCDC125, MED17, RP11-270M14.1,
CYP1A2, ZNF486, KRT18P31, RP11-111M22.2, ZNF101, RP11-346I3.2, ZNF26, WDR93, SPC25, ZNF665, WTIP, VSIG1, RP11-804M7.1, XKR5, SPRYD4, HECW1, ZNF19, CTRC, CYB5R4, HEMK1, HERC2P9, ST3GAL2, ATCAY, ZNF347, COL28A1
